Organism: Homo sapiens
Source: Harmonizome dataset GeneSigDB Published Gene Signatures
Set type: PubMedID
Association: gene-PubMedID associations by PubMedID of publication reporting gene signature
Measurement: association by data aggregation

Genes (46):
- HSPA6 (heat shock protein family A (Hsp70) member 6)
- CASP4 (caspase 4)
- PGF (placental growth factor)
- HSPA1A (heat shock protein family A (Hsp70) member 1A)
- NFKBIA (NFKB inhibitor alpha)
- ELK1 (ETS transcription factor ELK1)
- CXCR4 (C-X-C motif chemokine receptor 4)
- CIRBP (cold inducible RNA binding protein)
- VWF (von Willebrand factor)
- CD59 (CD59 molecule (CD59 blood group))
- CCN1 (cellular communication network factor 1)
- CCN2 (cellular communication network factor 2)
- DUSP1 (dual specificity phosphatase 1)
- GTPBP1 (GTP binding protein 1)
- NDRG1 (N-myc downstream regulated 1)
- MAOA (monoamine oxidase A)
- SPP1 (secreted phosphoprotein 1)
- MAP3K5 (mitogen-activated protein kinase kinase kinase 5)
- KLF6 (KLF transcription factor 6)
- HSPA1L (heat shock protein family A (Hsp70) member 1 like)
- SOD1 (superoxide dismutase 1)
- CGA (glycoprotein hormones, alpha polypeptide)
- FLT1 (fms related receptor tyrosine kinase 1)
- LYN (LYN proto-oncogene, Src family tyrosine kinase)
- SERPINB2 (serpin family B member 2)
- LEP (leptin)
- CSNK1E (casein kinase 1 epsilon)
- FOSL2 (FOS like 2, AP-1 transcription factor subunit)
- RAB26 (RAB26, member RAS oncogene family)
- HMGB3 (high mobility group box 3)
- THBS1 (thrombospondin 1)
- NFIL3 (nuclear factor, interleukin 3 regulated)
- HIRA (histone cell cycle regulator)
- CALM2 (calmodulin 2)
- TAF1 (TATA-box binding protein associated factor 1)
- PLAT (plasminogen activator, tissue type)
- ZNF614 (zinc finger protein 614)
- INSL4 (insulin like 4)
- ITGAV (integrin subunit alpha V)
- CALM1 (calmodulin 1)
- FOS (Fos proto-oncogene, AP-1 transcription factor subunit)
- FMO2 (flavin containing dimethylaniline monoxygenase 2)
- LAT (linker for activation of T cells)
- SLC6A8 (solute carrier family 6 member 8)
- FZD5 (frizzled class receptor 5)
- CALCR (calcitonin receptor)

Set: 17823277-Table2
Study: PMID:17823277
Link: http://genesigdb.org/genesigdb/signaturedetail.jsp?signatureId=17823277-Table2
